coproporphyrinogen oxidase activity
Saccharomyces cerevisiae S288C, Gene Ontology annotations

Catalysis of the reaction: coproporphyrinogen III + 2 H+ + O2 = 2 CO2 + 2 H2O + protoporphyrinogen IX.

Identifier: GO:0004109
Synonyms: coprogen oxidase activity; coproporphyrinogen-III oxidase activity; coproporphyrinogenase activity
Parent terms: is a oxidoreductase activity, acting on the CH-CH group of donors, oxygen as acceptor
Aspect: molecular function
Evidence codes: IBA biological aspect of ancestor; IDA direct assay; IEA electronic annotation; IMP mutant phenotype; RCA reviewed computational analysis

Genes annotated directly (1):
- HEM13 (coproporphyrinogen oxidase): enables, IMP PMID:2838478; IDA PMID:3516695; IEA; IBA; 2 more
